genital tubercle skin of female
Mus musculus, Alliance of Genome Resources curated wild-type expression

Identifier: EMAPA:29626
Parent terms: is a female reproductive system epithelium; is a genital tubercle surface epithelium; part of genital tubercle of female
Aspect: anatomical structure

Genes expressed here (2):
- Foxa1 (forkhead box A1): (TS24, immunohistochemistry) PMID:34074765
- Ar (androgen receptor): (TS23, immunohistochemistry) PMID:16945680; (TS25, immunohistochemistry) PMID:16945680; 2 more
